Organism: Homo sapiens
Source: Probes & Drugs

Targets (4):
- HSPD1 (heat shock protein family D (Hsp60) member 1): cellular pActivity 5.55
- GROL: biochemical pActivity 5.06; cellular pActivity 4.96
- GROS: biochemical pActivity 5.06; cellular pActivity 4.96
- HSPE1 (heat shock protein family E (Hsp10) member 1): cellular pActivity 5.55

Compound: ML214 Analog
